Streptococcus pyogenes MGAS10270: curated Gene Ontology annotations
Source: UniProt-GOA
Evidence codes: IDA direct assay; ISS sequence or structural similarity

glycerol kinase activity (molecular function, GO:0004370)
- glpK (Glycerol kinase): enables, ISS

peptidoglycan-based cell wall (cellular component, GO:0009274)
- eno (Enolase): located in, IDA PMID:9603964

glycerol metabolic process (biological process, GO:0006071)
- glpK: involved in, ISS
